EPR1 binding targets (part 3 of 3)
Arabidopsis thaliana, Plant Cistrome DAP-seq (O'Malley et al. 2016)

Family: MYBrelated
GEO sample: GSM1925524
Assay: DAP-seq on PCR-amplified, unmethylated leaf genomic DNA
Peaks: 23887
Target rule: peak summit from 1,000 bp upstream to 200 bp downstream of the gene start

Genes with a peak near their start, continued:
DWF1, MYB68, AT4G22440, AT4G26280, BBX8, AT5G38540, AT1G63210, AT2G38950, DPMS2, MIR157c, AT5G25950, MTO3, TADA, AT5G17340, AT5G54620, APRL6, AT1G64150, FAD5, MIR164b, UBP21, AT5G24450, AT3G13525, VGD1, AT4G00755, AT5G17720,
AT3G13433, AHP2, AT4G10130, AT1G78170, AT1G50450, APS4, BBX12, AT4G38370, CDS5, AT1G33055, AT3G06480, AT1G50790, AT5G26262, TMT2, TFIIB, AT2G40980, PLL4, AT5G03560, BARS1, GXM3, AT1G08315, CIPK25, AT4G05070, sks5, AT1G44050,
AT3G46600, AT4G29110, AT2G04045, AT1G54920, AT3G61840, AT5G12300, AT4G29240, AT1G57710, AT2G20350, ACT1, GLU1, CRF6, AT4G17612, MSRB7, DOG1, IRX15, UMAMIT2, NRPA2, IM, AT4G00270, AT4G38820, AT3G16580, MTO2, AT3G30460, CYCA3;1,
XLG3, AT3G52700, LSP1, AT5G39840, LCR26, EMB1968, AT5G09443, PHS2, FAB1B, AT5G41400, AT2G09990, TUB2, AT3G28950, AT5G64420, AT5G13880, AT4G33980, ESC, BBX15, AT1G06480, AT4G03610, BG3, RHA2A, AT1G73940, AIF1, AT1G71360,
AT5G46040, AT1G13940, AT5G36200, AT5G44283, SAC8, AT4G16105, C4H, NPC5, PDIL5-2, AT5G35890, RR22, AT5G22140, AT3G59750, GolS10, GAI, AT5G67130, AT1G23205, AT2G03955, AT1G70880, AT3G44050, AT1G12960, AT1G12070, AT2G32710, DEG7, AT1G26400,
AT3G23160, AT2G22960, WAKL6, INT3, AT2G25800, AT3G24615, UGT71B1, AT4G01575, AT5G35698, AT2G28040, AT2G13900, FKF1, AT5G64640, LCR53, AT2G16050, TLP11, AT5G11460, AT5G65274, AT1G35430, MIR416, PAB8, AT3G05130, CASP1, AT4G26470, AT5G19800,
SHR, JLO, AT5G06380, AT5G45180, AT4G14403, AT3G15300, AT5G58370, AT4G02830, AT5G56368, DAG2, AT1G77780, AT4G34750, AT2G29605, AT5G48900, AT1G76954, SGS3, AT5G23575, ASPG1, SEC3B, MSL3, RABA1e, AT5G02940, NPGR2, AT3G25090, AT4G37860,
STT3B, QRT1, ZFP10, MPK16, SLP2, nPAP, AT1G66235, FRA8, AT5G22780, AT3G45770, TSB1, GTR1, BGAL15, AT5G60800, ROXY2, 4CL5, LCR8, AT5G20970, PAP3, AT3G47840, AT5G33399, AT5G35960, AT4G12617, AT1G27820, AT5G10760,
AT2G40910, LCR30, AT3G43180, AT2G25200, AT2G22730, VRN1, AT2G47850, MYB27, AT2G34910, AT1G30740, emb1688, AT5G51310, AT3G12710, AT2G14060, AT4G22290, ABCG31, AT3G55720, AT5G37470, NRPE7, BT1, EXL4, AT3G24690, RMA3, AT2G17787, UBP12,
OTLD1, AT3G61160, PUX1, THI1, AT1G25472, FKBP13, FHL, AT1G65090, AT2G47500, AT1G14170, AT5G22555, ATOBGM, AT4G26630, AT4G08310, NPQ1, AT1G03070, AT1G11320, AT4G34320, AT3G15440, AT1G63950, AT5G02340, NTF2A, AT4G28420, XERO1, AT4G19160,
AT2G27140, AT3G19360, AT5G56700, BIM1, AT4G04745, AT4G01455, AT1G01471, PUM25, SCL1, SCRL5, AT1G47389, WVD2, TCP5, AT1G56680, PECT1, MYC3, SKIP2, pBRP2, AT3G26445, PFK3, AT5G66567, IPT4, AT3G24760, AT1G69130, AT4G01670,
LSH1, AT5G59950, AT2G38550, FTSH6, CYCA1;2, AT2G31480, IDD2, AT5G54560, AT2G24230, RLP54, CKL2, FYPP1, HTA13, MGH3, MSBP1, AT4G12370, RANBP1, AT3G57800, AT5G26330, AT5G54970, AT1G61660, AT3G05000, ERD6, EMB3111, AT1G28306,
AT2G24580, AT1G50410, AT3G45275, AT2G45500, AT1G31258, AT1G29100, GLK2, AT3G44261, AT3G58250, AT1G09920, AT2G35612, MYB105, AT3G44610, MEE57, RLP42, AT5G23240, AT1G44941, AT3G09490, SDIR1, SERK5, AT3G46390, RIP1, AT1G45229, AT1G29520, AT5G48060,
AT1G76670, RIN13, AT5G50360, AT2G46120, DPE2, AT3G28193, MFP1, FHY1, TUA6, ACBP5, PKL, AT2G21920, AT3G43750, HSL1, AT1G74770, AT5G38290, AT1G27470, ATL15, ABCG11, AT3G02400, FLR1, NTH2, AAE12, AT2G25920, NAKR3,
AT2G19000, PPOX, AT3G28410, ASY1, CRF2, PIL2, AT3G28120, AT1G02952, AT3G50640, AKR4C8, AT3G05730, NF-YA10, CYP94B3, AT1G26320, Cand1, RLP39, NRP1, DG1, AT5G56365, AGL66, scpl44, AT3G12830, AT3G48185, AT3G23605, AT3G27360,
AT2G31345, IPT3, AT3G49550, MPK4, AT1G06050, RALFL8, M10, AT1G04660, AT1G62863, AT1G49330, AT5G42840, AT5G27340, PCR2, AT3G27870, AT5G22200, AT1G64610, AT5G37440, TKPR2, AT3G45540, AT4G02750, MGT5, AT1G66530, AT3G45090, AT3G01750, AT5G17840,
AT1G51240, AT3G18720, AT5G03580, AT5G57410, ATGA2OX1, AT5G42325, AT5G57345, CIPK16, MTK, RbcX1, AT2G22060, WRKY65, AT2G18360, AT1G50820, AT1G65352, ASL15, VIP5, AT5G02610, AT5G56240, VIP3, RAD51, WRKY2, WDR5b, AT2G29170, GGT4,
AT4G09462, AT1G20065, AT3G06450, AT4G11430, AT5G42320, AT3G17680, TOE3, AT5G38810, AT5G38350, AT5G06480, AT1G50950, AT5G03230, VTC2, APG8A, SRO2, AT2G14710, AT5G54520, RALFL4, PUP1, AT1G15015, AT3G63006, ATHB13, AT5G63940, AT1G17744, AT4G24975,
AT1G76440, NLA, AT1G55805, IDD16, AT1G18735, LAP5, AT1G50880, AT1G27270, AT5G09620, ROH1, AT1G11655, AT1G14190, DRD1, AT1G78476, AT4G33070, AT5G57500, AT2G47870, AT2G21187, AT3G22750, CUC1, AT4G21870, AT3G24870, AZG1, AT1G61080, RR16,
AT4G28150, AT4G05230, AT2G02960, AT4G18450, MPK7, AT4G14380, UMAMIT10, AUG6, AT3G57030, AT1G67820, AT3G20030, PGP10, DREB2B, ORA59, CYP71A13, iPGAM1, AT4G18690, AT3G60910, CYP71A23, AT3G50010, AT5G65040, AT3G51320, AT4G03811, AT1G27030, AT1G24220,
GSTU1, HMGB2, AT3G27831, AT1G77910, AT3G55060, ALDH12A1, NADK3, BGAL12, GPX1, AT4G33670, GAD2, AT5G46873, Tic20-II, AT2G11462, AT1G02710, CYP71B38, GA3, CHX15, BHLH100, AAK6, ATHAL3B, COBL8, AT1G35035, AT3G27809, AT3G46470,
AT2G46600, AT5G26731, RR13, AT5G57040, AT3G03272, AVA-P4, AT3G54750, AT3G43833, AT4G17440, AT1G19160, SULTR1;1, PSI-P, SDG21, AlaAT1, AT1G65690, RNR2A, C/VIF1, AT3G26010, ATG13, CP12-1, OCT4, AT2G36325, AT5G48590, AT4G08875, AT3G26590,
AT3G44100, LPPepsilon2, AT4G30800, CYP83B1, SAG24, AT5G15190, MYB30, AT3G22220, RLP27, AT1G19840, LSH3, AT3G53980, AT3G22490, AT5G37560, AT2G11522, AT2G37530, AT3G62560, ABO5, AT4G04957, AT3G23750, AT4G12140, ckl7, AT1G49870, WAKL10, AT4G26820,
AT5G10950, AT3G59450, AT1G76955, PP2-B15, AT4G26020, AT3G22850, AT2G33830, PHE1, AT1G29730, INT1, PLL1, AT1G18160, MYB66, AT1G13930, AT1G43910, AT1G49140, AT5G04045, AT4G27100, AT5G44690, ATMPK8, GAPC1, PLC1, AT3G45740, AT1G43900, CPK30,
AT4G18080, AT1G49230, AT2G01560, AT1G74830, MEE62, TPS3, AT2G41233, CYP81D2, AT4G39760, AT1G76170, NEET, AT3G07460, AT4G35120, AT5G03490, AT5G57250, SDG11, AT1G56660, AT5G37750, AT1G36350, AT5G14360, AT4G37170, CML23, AT5G47350, LCR28, GASA5,
RHD4, AT2G45850, AT1G20940, TRZ1, AT3G16010, AT4G13100, AT1G51790, AT1G12030, AT4G16230, AT2G19400, AT3G29635, AT5G26840, AT4G21366, ROPGEF6, AT2G16595, MSL9, RPN13, AT1G06100, AT1G23700, DOF4.3, AT3G02840, AT3G16432, AT4G29590, AT1G28100, AT5G01790,
TS1, ARD4, AT5G11230, AT1G75180, AT4G22430, SPL8, MIR396a, AT3G09550, AT1G74330, AT4G14720, TAS1B, BRU6, AT2G02750, XTH20, AT5G25490, AT4G36270, AT2G14510, rps15ab, GRF2, AT3G15251, LCR5, AT3G45500, OZS1, AT2G17850, VLN4,
PXMT1, RWA1, AT3G03510, LBD8, AT5G49015, AT3G01202, AT3G62940, WRKY54, AT5G55135, TLP6, AT4G17780, PBG1, SMT3, SUC1, AT5G62910, AT3G05935, AT5G08460, AT2G38465, ASHH1, MPL1, LOG4, AT5G23360, AT5G57080, PHF1, MYB77,
MAG2, UBC25, AT1G15640, SIS, AT2G02770, AT5G46460, AT3G55580, AT1G57690, AT1G71370, AT3G61035, AT5G41380, AT4G34960, AT1G75880, AT1G63820, AT3G20620, AT1G06149, AT2G18370, AT1G75670, DET1, AT5G42955, NUDT10, SEC6, AT4G12890, AT1G29310, PP2-A12,
PARP2, AT4G14740, GATA5, AT5G49435, AT1G57660, SDH5, AT1G78720, AT5G54130, AT2G23390, AT1G19740, AT2G26810, AT1G32860, MIR398a, AT2G25770, AT5G39250, AT1G67780, ARI15, AT5G07140, CDC6, BTS, AT4G37710, TET14, SP1L5, CYP78A5, STE1,
AT5G42310, AT3G17120, AT5G56890, TAP38, AT1G73630, AT5G50860, AT1G72390, AT1G16270, TPR13, AT5G17730, CCB4, AT1G31500, RALFL2, ML1, AT1G71695, PGR5-LIKE A, AT3G47610, AT5G09510, AT1G05250, DHS1, AT5G12350, AOS, AT1G14390, AT5G14110, CCR2,
SYP23, AT2G24470, IAA32, AT1G21810, CCoAOMT1, AT5G53540, AT1G56230, MAPKKK15, CAT3, NHD2, ELF4, VFB3, AT1G26460, AT3G12340, AT1G17410, AT3G55890, AT2G21180, AT5G51080, AT5G05113, HB2, TSA1, VGDH1, TGA1, SYNC1, AT1G26720,
AT5G49960, EDA25, GAMMA-VPE, AT4G16695, ARFB1B, ABCI8, AT5G10080, AT1G09550, ALDH2B4, AT5G63195, SOG1, AT2G24410, AT1G53325, SULTR3;4, AT5G43401, ABS2, AT4G19112, AT1G52695, AT5G35480, AT1G04445, MIF1, AT4G13230, AT5G13100, AT5G34780, AT5G37210,
AT1G62978, MYB28, AT3G59120, AGO10, HB22, UPS5, AT1G17030, AT1G69587, AT2G24700, AT3G51650, AT3G01015, AT5G23970, AT1G76140, CYC3B, AT3G30380, ATPK7, ACR7, BSK2, EHD2, AT4G03600, AT3G57170, AT2G16880, PYK10, RPA70D, PDF2,
ATDOF4.2, AT3G23860, AT1G24250, AT2G38450, GLN1.3, AT1G20910, AT3G44710, AT1G49490, ASA2, AT1G66830, IGMT4, IPS1, AT2G46620, PHO1, AT3G24420, AT2G47550, AGL48, AT1G17960, PUB12, AT3G23970, AT5G41720, AT3G44280, AT1G59880, VHA-A2, AT3G51400,
AT2G01680, AT4G13070, IAA6, AT3G30730, IAA9, FNR2, CYP716A1, TTN8, AT2G29220, UAP56b, AT2G29620, AT5G13920, AT3G52240, AT5G49760, AT1G66310, AT3G03400, AT5G51590, MYB59, AT5G07570, AT4G31640, XEG113, CHX17, AT1G32120, AT1G20823, AGL86,
AT5G62627, ADR1-L1, CYCH;1, UBQ10, AT5G61920, OEP6, AT1G45244, ABCG39, MYB119, VPS28-2, AT5G16470, AT5G51780, ACP3, AT3G43402, AT5G26130, AT5G50012, AT5G24610, AT4G02733, CYP702A2, AT5G30495, AT1G22767, LCR81, AT3G61118, AT4G13360, AT3G47550,
AT3G20530, OPR3, AT1G42710, AT1G31550, MIR395e, AT3G11800, SNOR105, AT3G22260, AT1G51915, AT1G32700, AT3G56290, AT2G12900, AT3G51450, AT5G08690, Plsp2A, BOP2, AT3G29152, AT4G37480, MES9, LAG13, NMD3, AT1G67330, HVA22J, ATPMEPCRC, PKR2,
AT1G62610, AT1G12800, AT5G25500, BGLU18, GPT, APL4, AT3G54290, AT3G23480, AT1G02290, AGD9, AT4G13780, AT5G23405, AT1G61670, AUG4, AT2G47010, AT3G51700, AT5G27530, AT5G52840, AT5G11840, AT2G29320, AT3G17480, AT2G05530, AT2G40008, AT3G15740, AGL93,
ATG18B, AT1G33330, RGE1, INV-E, AT2G38150, AT2G10014, AT5G26160, AT3G19055, AtSPO22, AT2G24285, AT3G28270, AT3G26910, AT2G25150, HMGB6, AT3G19940, CYCA2;3, LETM1, ARCK1, AT2G36690, AT2G40560, MYB17, AT1G09794, AT5G32619, AT1G75970, PRR9,
HCF164, AT4G16190, ZIP10, ATC, AT2G31720, AT1G44835, Hsp89.1, APK2A, AT3G22053, APO4, AGAL1, AT3G55870, AT3G02290, MYB74, AT5G23640, EMB2219, RALFL28, AT2G36916, AT1G27020, AT2G10608, AT5G50345, SDH4, AT2G27700, E12A11, AT2G21990,
RCA, AT2G17920, SIM, AT5G35120, AGP20, ECIP1, AT4G27560, AT1G26976, AT4G29610, AT2G30550, AT5G53010, AT3G46920, P5CS1, AT2G23910, AT1G53340, SWI1, EXO70D1, GDPD3, ACA.l, MIR399a, RLP28, AT3G51010, MEE13, AT3G58630, RAC2,
FTRA2, TET4, AT4G08869, AT3G55573, CXXS1, AT2G45180, FUC95A, DEX1, UBC8, AT3G02250, AT3G18900, AT3G29070, AT1G54520, AT1G01490, BBX13, AT3G20610, PRXCB, AT4G19200, B160, XLG2, TLP10, AT4G10190, BAS1, PP2-B2, MLO15,
NSF, AT1G61350, AT5G03350, DDF1, AT1G77145, AT3G22230, AT1G14890, AT1G78010, MGT10, AT4G09070, AGD5, ABCC2, AT3G48205, AT5G48680, AT3G07660, AT4G29990, EXPA9, PDLP6, AT2G44330, AT1G02700, AT2G36792, AT5G65305, PRMT7, AT1G60110, AT4G26810,
AT4G22280, AT5G03590, GC6, AT3G62260, AT5G26810, AT5G18525, AT4G33920, AT3G18700, NSP2, NHL8, TNO1, AT2G46060, AT5G56530, AT5G01200, ABO6, AT4G08400, AT1G33760, AT5G14602, AT5G10780, AT5G07135, TBL16, ADS2, HB-7, AT2G22482, ATL6,
AT2G15950, AT3G60700, PEL1, PBP1, TUB4, AGL54, AT2G16365, LCBK1, AT2G30695, AT5G53500, AT3G46840, AT1G60420, AT5G01140, AT2G12646, TPS1, AT5G58620, AT4G31360, AT1G26790, AT3G03440, AT3G05430, AT5G59360, AT3G44091, PLDP1, AT1G59790, ATPMEPCRB,
UNE12, AT3G04360, TCP12, AT2G14846, TAAC, AT3G08880, MEE34, NEK3, ANTR2, AT2G39980, ARR11, PGL2, AT1G22030, AT5G60615, DHS, CTF2B, AT4G19110, EMB3010, LSF1, AT1G10530, AT2G39950, AFR, AT2G18670, AT1G33900, AT5G28010,
WRKY72, LCR59, AT2G37050, MSL4, HSD5, AT1G12672, AT1G30350, AT5G58495, AT3G27120, AT3G06410, AT5G27606, HHP1, YUC2, ZIM, VPS15, ARI9, AT2G20330, AT3G56320, AT3G05080, CYCB1;4, ABCB27, AT3G53840, AT3G26511, CYP722A1, UMAMIT38,
AT1G25320, AT2G17442, RGD3, NAS3, AT4G24070, scpl29, NET2C, AT1G04360, PYL1, UMAMIT29, FBP, AT2G28540, PID2, AT3G11690, AT3G55940, AT3G44171, NHX2, AT3G53075, AT3G04903, AT3G12470, PTR6, AT1G36925, AT1G07040, AT2G46540, SCRL18,
AT1G50040, PLC4, HA11, AT3G51057, CYP705A22, TMK1, AT5G63700, PAP7, AT4G16750, AT3G21980, AT5G44020, EOL1, AT4G03140, RPL, AT1G68730, AT2G20597, AT4G34220, CYP706A3, AT2G22942, FTSZ1-1, AT2G42710, AT2G47890, AT1G71910, CPK29, AT3G42850,
AT5G59760, AT3G20365, AILP1, AT5G44260, MAPKKK18, AT5G46710, AT3G50550, AT2G37200, CAF2, AT1G64870, AT4G28775, AT5G10400, AT3G30345, AT3G04540, MAP65-4, PIA1, AT5G59770, NAKR1, AT1G04650, AT5G42223, ICME-LIKE2, AT2G35250, AT5G15040, AMT1;3, AT5G27820,
PDK, AT3G52941, AT2G21190, AT2G18310, AT5G24260, AT1G48210, MCM9, AT4G19620, AT3G44330, TIFY7, AT5G55660, ABC4, ATMS1, DAD1, PEX10, AT5G06970, ARR4, AT1G60200, AT1G69825, AT3G23760, AT1G54880, CRK13, MAPKKK20, AT5G42232, UPP,
UGT85A5, FAF4, AT4G28400, GRIK2, AT5G19729, ACOS5, AT1G22010, AT5G45580, AT3G57620, AT1G04280, MIR853, AT5G03250, ATSAC1, UPL7, AT3G59590, AT4G21620, CID7, AT1G09730, AT5G43930, AT1G26620, AT5G50940, AT4G14200, AT4G09150, AT2G20463, RER1,
RDUF1, AT1G31490, AT1G29180, AT5G51570, AT1G03230, AT5G26220, RBP1, AT1G61740, pPLAIIIbeta, AT3G54730, BLH5, AT3G43710, HOS3-1, AT5G04170, AT1G77100, CYP71B20, AT3G07510, IPT8, AT3G08780, HAE, GLIP5, SIP2, LAC6, AT5G40150, AT5G20950,
AT1G62935, AT1G66020, AT3G25810, AT1G17970, XND1, AT5G18310, MIR397b, AT4G33500, POK1, LCR3, AT1G33320, ATB' DELTA, AT3G59210, AT3G10974, IPT5, AT5G23550, AT1G64420, AT3G04732, MIM, AT5G35690, AT2G32360, AT3G20590, EBS, AT1G31850, AT5G27970,
AT2G06095, PDE331, AGP25, HVA22A, MIR833a, AT4G08410, SD1-29, DAD2, AT3G17550, NAC003, NHX8, CNGC12, AT3G21380, AT1G36732, GUN5, HSP81-3, AT2G16385, APA1, AT3G16940, AT1G68220, CAX5, NAC100, AT3G60980, DREB1A, AT2G22720,
SCRL6, GAE6, ACA10, MYB2, AT2G42460, AT3G30456, XYP1, AT4G33930, AT4G25692, AT2G23690, LPR1, AT5G53045, AT4G11000, PAB2, AT2G28680, AT2G43660, AT5G28810, TZP, AT2G19050, AT4G37180, MIOX4, AT5G37030, AT3G01240, AT1G02960, AT1G62480,
AT5G28560, LAC3, AT5G54010, AT3G17560, AT5G45095, AT1G67400, Tudor1, AT5G51500, AT1G34570, AT5G18245, AT1G28307, AT1G07680, AT5G37710, AT1G80570, PMEAMT, AT1G53010, AT5G09850, AT5G05060, AT1G29580, RK3, AT1G75140, AT3G05440, AT5G26630, AT3G62080, AT1G66820,
AT5G37890, POP2, MIR398c, AT5G15000, PTF1, AT3G03852, MT2B, AT3G57310, AT2G16360, AT4G28703, AT3G24640, AT5G65660, CAK4, FER3, AT1G11640, GLR3.5, emb1345, AT3G22910, ARF1, SFP2, ARFB1A, bHLH104, AT5G38210, AT1G53330, AT5G24155,
AT4G33830, AT5G66710, BGLU27, WNK1, AT4G11040, ACR1, RALFL29, AT1G35510, AT5G15710, AT3G62000, AT3G11600, AT1G05340, MRU1, AT1G80000, AT2G39210, AT4G33985, AT4G23520, AT3G54190, AT1G20890, AT1G11950, AT2G20360, MEE14, AT3G20362, UMAMIT43-psi, AT2G15270,
AT1G11990, AT5G65500, AGD2, TET6, CYP76C6, AT1G52780, AAR3, AT2G36470, DD46, PLC2, AT2G24860, TTL, AT2G17305, BAM4, AT1G27040, HB6, AT1G75190, ZFP5, AT3G45210, AT2G28220, AT3G48346, AT1G09470, XIP1, SUP, IQD12,
NAC099, AT4G37220, AT3G48490, AT2G05420, UMAMIT25, AT1G61105, MYB41, AT1G26799, AT5G36000, AT3G04320, AT3G63210, AT3G57400, HEXO3, AT1G58055, AT4G11020, AtPOT1b, WR3, AT4G14103, AT1G63560, SPL10, AAT1, AT5G53610, AT4G14260, AT1G29090, VATG3,
AT1G49900, COR413-PM2, SCPL45, AT3G11850, HDA15, MIR395f, AT4G40042, bbx23, P1R1, AT3G01230, AT5G40710, AT3G22104, GTC2, AT1G34070, VFB1, AT5G63710, AT1G24570, AT2G31218, AT1G14940, EIF3A, AT1G80450, AT3G59430, AT1G47780, ATP-PRT2, ABCG2,
KCS8, PWD, IQD29, AT4G13505, PLT2, AT2G29340, ATCRT1, KUP9, AT1G43666, AT3G26561, GA2OX6, AT1G15970, Cand2, AT2G21210, AT4G31875, UBC17, AT1G61330, AT2G02498, AT3G44190, AT5G03920, AT1G06860, GB2, FAB1D, BOR1, PLC9,
AT1G56400, RKP, AT2G02880, AT3G18840, LYK3, AT2G23020, AT1G22700, AT1G74929, AT5G57890, AT2G38250, AT1G28310, iqd15, RCD1, AT2G39400, AT1G63105, XIG, AT1G53440, RING1B, AT5G27930, RUB1, HSFB3, KCO1, AT1G53710, TPR12, AT3G27210,
AT2G28990, AT4G13130, AT2G27430, AT3G43840, SPK1, AT4G16235, AT1G01300, MYB99, CAMBP25, BAM6, sks4, PCL1, AT1G14010, AT1G56612, AT1G76705, AT4G18501, AT2G22030, AT2G02490, MKK2, AT5G62576, AT5G28288, AG, SCL21, HAF01, AT5G47060,
AT5G59450, MIR417, DDL, AT5G08010, MEE69, DCL4, AT4G24420, ARAC5, CBR, HTA6, AT1G17010, AT5G45973, BGLU46, AT4G05091, OVA1, BR6OX2, AT2G24670, AT4G03723, AT3G10185, AT2G27900, AT4G38310, KEA5, PHR1, GSTU15, DPBF2,
AT2G27780, AT2G03913, OBP4, AT5G03640, FC1, MAKR5, AT3G11130, BZIP9, AT5G51340, AT4G00870, TPS7, AT5G42410, AT5G62300, AIR3, AT1G56620, AT4G16430, AT2G03230, AT3G28520, AT1G75920, AT3G61720, AT5G57655, AT5G59110, CFM3B, EMB3137, AT2G26470,
AT3G44935, HOL2, QQS, LEJ1, AT3G28640, TPPD, TOC1, AT1G72120, BBX26, AT4G24480, AT2G36320, AT1G47740, UBC1, AT3G25280, AT1G70782, AT2G46170, AT5G25000, SP1L1, RECQ4A, STP9, AT5G37360, AT5G52070, AT4G10695, AT1G14688, ANT,
AT1G68700, PROT2, AT2G39630, AT5G47290, SR1, AT2G23672, ATPD, CYB-1, AHL19, AT5G66950, AT4G16090, FAP1, AT4G15630, STN1, AT5G26610, AT5G45850, AT4G27740, YUC4, MAKR6, AT1G64020, AT4G19480, emb2734, AT5G24210, AT5G42370, AT1G67660,
LCR7, AT3G07080, FVE, AT2G36970, AT1G50060, SETH6, AT5G62360, AT4G25610, AT1G19320, PGSIP5, AT5G47435, AT3G51620, AT4G15640, AT4G15420, AT3G06778, AT3G18060, PIF7, AT1G10660, WIN1, DCP5-L, AT2G01913, AT5G15270, AT1G36622, AT4G12410, AT1G62975,
AT3G06620, AT5G09760, AT2G32500, LCR55, UBQ1, AT4G15450, AT5G20852, AT1G75160, CLS, AT1G58310, MIR173, AT1G09176, AVP1, AT4G04980, BGAL16, AT5G36300, AGL18, AT1G22067, AT2G04046, MUR3, AT1G66290, AT3G21940, CDKB1;2, HB21, UBP15,
AT4G15460, DRIP2, AT3G62840, ASL5, AT1G78800, AT2G14110, AT1G15940, AT4G32924, UVR8, PAB5, AT4G28840, DECOY, AT5G01290, TUB1, FMO GS-OX2, AT1G71460, AT3G10116, AT3G20015, AT3G60380, EXO70G1, ATX1, AT3G61260, AT3G12640, MAMI, AT1G28150,
emb1138, AT1G50980, AT2G20142, LGT5, AGL61, MOT1, AT1G34575, AT3G05193, AT5G59940, ATMYC1, AT2G43540, AT5G06800, AT1G75890, AT2G37990, AT1G61840, AT5G15640, AT4G05170, AT2G01667, AT1G52810, AT3G46380, ASE2, HMGB3, LHY, GN, LSH2,
AT1G20370, AT1G47670, AT4G04340, AT2G18590, AT3G11780, BSL3, TRM8, AT3G44980, AT3G43430, AT5G17000, AT3G09470, AT3G61571, BIR1, AT2G01422, AT5G41490, AT1G60000, AT1G72070, EMB2743, PNC2, ACD11, AT3G18560, AT4G38052, MIR776, AT1G79640, AT4G13160,
AT5G10410, AT2G18240, AT1G26558, AT4G07675, VIM1, AT5G43740, LCR75, TPS11, AT4G14230, AT2G37610, CYP71B22, AT1G26420, HB-2, PAP11, AT3G17150, AT5G63340, AT3G17920, CKX4, AT3G01880, AT3G19970, AT5G19875, AT1G23520, AT4G23050, AT5G57200, AT4G39050,
AT1G32290, AT5G10695, GSL05, AT5G01250, WRKY25, AT3G11560, CYP86A1, AT3G07030, AT1G52200, AT5G48420, AT2G46690, RBCS3B, AT2G41705, MIPS2, ARL1, AT4G20970, AT3G23950, AT3G08790, SSL2, AT1G24210, AT5G11310, AT4G30650, MTM1, AT3G47543, AT5G41330,
HCC1, AT2G34200, AT5G41810, WRKY68, ATG8B, TPST, AT5G11560, AT1G66180, SULTR2;1, AT3G11720, OFP16, AT5G44060, AT5G43403, AT4G05260, NLP7, AT4G27652, AT2G42365, AT5G26622, TIM17-2, AT4G18380, GLL22, AT1G55535, AT3G11960, AT3G05830, AT5G58830,
COR47, AT1G68568, HTR12, AT3G04545, CRT1, AGL92, AT1G20530, AT5G50500, AT2G42340, AT5G55340, AT3G26000, MYB34, SCPL11, LARP1c, AT3G02530, CPN60B, AT5G14790, AT2G23300, AT3G30845, PATL2, AT4G18520, PTAC16, NCED2, LDL3, AT2G33680,
ETFALPHA, AT2G32520, GID1C, AT1G67190, AT2G02700, AT2G44010, DCP2, AT1G65720, AT5G03890, AT2G18320, AT3G56050, AT3G03970, AT5G32613, MEE11, AT4G13040, AT3G62710, AT5G46890, AT4G39970, BZIP17, GUT2, MYBL2, AT1G13390, AT5G19172, AT5G38960, AT3G16565,
HEN1, AT2G01818, AT5G39730, AT1G52320, AT3G50940, AT2G23060, CHX9, NIP1;2, LECRKA4.3, SK18, AT3G52710, AT3G05425, AtRZ-1c, HYD1, AGL34, AT4G22470, AT1G26797, AT5G59670, SRPK4, RABG3d, AT4G13266, FLA5, AT3G02930, AT5G65300, ACHT5,
CIPK12, TRA2, AT5G58840, ATTRX4, AT1G63522, AT4G32375, AT1G10410, AT4G31200, FUM2, AtPOT1a, AT1G72190, AT1G34020, AT3G03770, AT3G50230, AT1G55840, TPPF, AT3G50590, AT5G09450, KU70, AGP30, UBP19, AT5G66820, AT2G22370, AT1G68250, KOR2,
IAA11, AT2G41170, AT4G36500, AT2G23067, AT2G25450, SAG21, AT4G22217, SK1, ICK3, NRPD1B, AT2G12475, AT1G64100, AT5G12400, LCR6, AT1G33970, MEF9, TET3, DREB2C, AT5G01215, AT5G29624, AT3G19680, AT3G48640, AT2G25330, WRKY47, PEN2,
AT2G40240, AT5G22560, RABA6b, AT1G65483, AT1G48950, AT1G17665, AT5G27690, AT4G13790, AT2G05914, NCED6, AT2G41410, PAP14, RALFL6, AT5G53905, CYP78A7, AT5G39580, AT5G15880, JMJ14, AT1G58110, OFP5, AT5G54990, AT5G16610, APRR4, AT3G26760, AT4G11570,
AT3G53370, AT5G38510, DGK6, LCD1, DREB26, AT1G12845, GDPD5, CID5, ERF110, SWEET4, EXLB1, AT1G80780, UBC12, AT3G23020, AT3G25660, AT5G48320, MIF2, MYB115, AT3G53250, SYTC, AT3G25600, CHL, MAPR4, AT1G24440, AT2G02440,
XCP2, ABF4, AT1G48190, AT3G27090, AT2G46630, AT3G15115, AT4G18205, AT1G17200, AT5G03360, AT2G15360, BUB3.2, GLR1.4, ATB' ALPHA, AT3G45673, CYP71B4, TLP1, AT3G50808, CYP707A1, AT4G21970, NUB1, AT5G13825, AT2G41870, AT1G09010, AT5G15700, AT2G20470,
OBE2, AT3G53990, AT1G31510, UTR6, RSH3, AT5G47455, AT3G47210, AT2G03560, AT2G45840, AT5G15980, AT4G11030, AT4G37030, AT2G36920, AT3G21490, CTEXP, AT1G47330, AT1G08530, AT4G24830, AT4G12070, AT1G11925, KCS19, AT4G20830, CYTC-2, AT1G65481, AT1G03890,
SKS1, SEC61 BETA, AT4G01090, GSH2, ABCB29, AT5G25240, AT1G47540, MIR414, CRF4, ABCG12, AT3G20920, AT5G47300, AT4G17998, MHX, QUA3, AT4G36590, EDA5, CHX16, AT5G07625, PPR2, AT5G24650, AT3G12020, CSI1, ARP9, AT5G56350,
DD18, AT2G14835, AT4G12930, WAT1, AT1G64820, AT1G53200, HIPP21, AT2G44800, GATA29, ICR1, IAA2, AT1G56220, AT2G42425, SEP4, HSPRO2, BIN4, AT3G18410, AT3G04550, AT5G66675, AT2G22180, AT1G55207, AT2G35382, LSM3B, AT1G63220, AT5G60930,
BLH3, AT5G02980, AT4G21950, BLH6, IKU1, VSP1, AT1G62350, AT3G45200, AT4G12530, PATL1, AT2G17845, OBP2, AT5G55508, AT4G12450, AT4G09630, AT3G49307, DSS1(I), AT2G24834, BAT1, AT1G59550, AT4G15430, AT3G07670, AT2G46560, AT2G21420, AT4G19925,
WAVH1, AT1G17500, RR2, AT2G34820, AT4G29735, AT3G51070, PHT1;2, AT5G17460, AT4G10600, AT1G64890, RAD23C, AT3G45730, AT4G08035, CRY2, CFIM-25, SIGE, AT5G44065, AT3G20395, SOB5, AT2G18245, PSBY, AT3G57120, AT5G52880, AT3G50180, AT1G44180,
AT1G77330, CYCB2;2, CBP60G, AT2G37800, AT2G39540, AT4G23720, AT5G41250, SAP5, BSK9, AT5G44470, AT2G23230, AT1G55950, NAC071, CLE12, AT2G40360, AT1G14686, AFH14, HSF4, AT5G63500, AT5G43535, AT5G41992, AT5G05657, LUL3, AT3G19330, AT1G53163,
AT2G27710, AT5G62030, AT5G66562, AT5G39000, AT1G70630, AT5G45700, PLA2-DELTA, CYP96A8, FMO GS-OX4, AT5G06270, AT2G37110, emb1379, AT3G25240, AT1G58590, AT5G52882, CPL5, AT1G32030, MIR780, AT2G27830, ABCC1, HEMD, SAB, CYP710A4, LINC1, AT2G04750,
AT2G23040, AT1G63830, EXO70E2, AT2G15292, BIP1, AT5G62110, CNX2, AT1G20030, AT5G19630, AT2G32470, AT2G31050, ENODL3, AT2G29370, AT1G75570, AT5G43755, AT3G62350, AT5G01210, AT2G01023, IAA5, MYB96, AT1G56270, AT5G33355, A/N-InvF, NP1, AT3G45555,
ABCB19, RABG3E, ARI16, AT4G12230, SPO11-2, AT1G68500, ADL6, AT5G44900, PKp3, AT3G50580, AT4G30090, AT5G16920, COBL10, PAP20, AT5G40316, AT2G26790, AT5G23830, AT3G13590, VSR7, AT3G23170, AT2G21580, IGMT1, emb2386, AT3G52748, AT2G39320,
AT5G45630, IOS1, ABCI1, UMAMIT6, CYP81F3, NAC090, AT1G61095, NRAMP1, AT2G27660, AT5G54660, AT1G22110, AT5G55056, SWEET13, MYB111, AT2G26100, AT5G66070, ORP4C, AT3G19320, AT3G20640, SCRL12, WIP3, AT1G71680, AT3G08570, NF-YC5, AT5G09580,
FIO1, MIR157b, AT5G10630, AT1G45242, AT2G29780, AT3G13594, AT5G60940, GTG1, AT5G41630, AT3G43660, AT3G26855, AT3G11591, AT1G69100, AT3G28990, AT5G62280, BET9, AAP8, MYB62, PIN4, LUG, AT5G49900, KCS16, AT5G07630, AT2G17525, AT1G49840,
AT4G19940, AT2G33620, TKI1, AT5G49130, RPP27, AT1G33950, YSL7, AT3G10195, AT2G22620, AT3G08870, AT1G19410, GAMMA-TIP, AT3G52920, AT5G39010, CPNIFS, AT1G10150, AT1G31670, TLP5, AT2G17990, AT2G30820, LACS1, AT1G48405, PYL10, AT1G52710, SMO2-1,
AT4G17765, AT4G18870, MAN5, PIL5, RUS6, AT5G43590, AT5G42500, AT1G28135, EB1a, AT1G49980, AT5G38310, AT5G17470, AT5G48700, AT1G34200, MAM1, AT1G53282, AT4G05071, AT2G36255, Lhca5, AT3G15534, WCRKC2, ATR, TBL32, VTE5, AT3G06180,
AT1G17330, AT5G56920, AT1G65270, AT3G50270, AT2G24693, CYCP4;3, ASG1, PUB39, AT5G41180, PIRL3, ADF5, AT5G26912, AT4G16000, AT1G28730, CLL2, DIN10, AT5G45275, LCR36, AT3G04760, AT2G18969, AT4G15690, AT5G55530, AT3G17265, AT3G54570, AT5G43920,
AT4G14350, AT1G66320, AT3G47580, DEG13, AT3G45710, AT3G27880, OEP16-1, AT3G24750, AT3G11950, AT3G13670, AT1G53543, ARC3, AT2G40500, PFS2, TTL1, TIM44-2, AT5G51030, AT5G20120, AT1G75960, MLP43, CYP81F4, AT4G38930, AT3G15380, AT2G35155, AT2G16225,
AT5G04420, AT5G67290, AT3G42870, AT2G10537, AT2G29260, AT1G79630, AT1G69818, SCAMP4, CBP20, ECT2, RAC10, AT5G63990, AT5G65600, AT5G48500, PP2-B1, AT1G01320, NAPRT2, AT5G38212, UGT78D3, HEB2, AT3G13650, AT1G62305, AT4G13050, AT5G27280, AT3G45760,
AT1G43145, AT2G37440, AT5G22080, AT5G46970, AT4G21660, AT2G28810, AT1G12340, AT5G52650, AT4G16008, AT5G22315, AT1G32690, AT2G16594, AT4G00893, AT1G57790, AT3G50400, AT4G17713, AT2G40660, AT3G48860, AT1G80870, TPX2, BPM3, NAT7, BIR6, LDL1, AT3G54250,
AT4G23110, AT4G36600, SFR2, AT5G19810, AT4G29440, BGL2, AT1G52870, bZIP, scpl20, AT3G15490, AT2G19410, AT1G76510, RBP45B, AT4G24200, PP2-A7, AT1G62770, AT2G02410, AT4G03200, AT5G58410, TXND9, AGC1.7, ELP1, UGT71C5, AT4G09090, AT2G27775,
AT1G70110, AT3G22180, AT2G33390, AT1G01390, LSH9, AT1G48560, AT3G25640, ARI5, AT1G06890, LCR64, AT1G62070, ACI1, NF-YA5, AT4G39700, AT2G46490, AT3G32904, AT5G54215, AT3G60850, AT3G16280, IAA15, AT5G57150, PTB1, GGT1, FIP1, AT4G18530,
AT5G08139, EXPA16, AT4G33467, AT5G40180, AT3G58960, RHA2B, CAS1, AT5G22870, AT4G28180, AT1G43667, AT2G13720, ILL6, AT4G08151, AT4G24350, AT1G11360, AT3G05858, AT4G20880, DGK2, AT2G45434, AT3G28243, AT4G29630, AT5G38360, AT2G22820, HESO1, AT3G27930,
AT2G29970, AT3G45800, AT4G11900, CIPK4, AT1G77530, DELTA-VPE, CYP706A7, AT5G01280, MES17, BLH2, AT5G01230, TTN1, AT3G08520, AT2G30460, OASC, AT2G32210, FAR5, AT5G24318, AT1G25422, MSL2, AT2G33000, AT1G27220, AT4G30670, AT-HSFA5, AT3G05910,
AT2G43860, BNQ2, UBP5, AT2G40745, WRKY38, AT4G32640, AT4G24030, AT5G25360, AT1G52191, AT3G50140, PORA, AT1G02660, AT4G11270, AT1G53100, AT1G49790, AT1G23640, PAD4, AT2G15325, BASS2
